# ciliary neurotrophic factor receptor complex

Organism: Canis lupus familiaris
Source: Gene Ontology annotations
Aspect: cellular component
Evidence codes: IBA biological aspect of ancestor; IEA electronic annotation; ISS sequence or structural similarity

A protein complex that acts as a receptor for the cytokine ciliary neurotrophic factor (CNTF). In humans the receptor complex is a hexamer composed of two molecules each of CNTF and CNTFR and one molecule each of gp130 and LIFR.

Genes annotated directly (3):
- IL6R (interleukin 6 receptor): part of, IEA
- LIFR (LIF receptor subunit alpha): part of, IEA; ISS
- CNTFR (ciliary neurotrophic factor receptor): part of, ISS; IBA; IEA

Identifier: GO:0070110
Parent terms: is a plasma membrane signaling receptor complex
